Disease: Prostate Cancer, Hereditary, 1
Species: Rattus norvegicus
Database: Rat Genome Database disease ontology annotations
Identifier: DOID:9005062
Synonyms: HPC1; PRCA1; RNASEL-RELATED CONDITION
Parent terms: is a Familial Prostate Cancer
Evidence codes: ISO sequence orthology

Genes annotated directly (8):
- Pten (phosphatase and tensin homolog): ISO from ClinVar PMID:17942903
- Nras (NRAS proto-oncogene, GTPase): ISO from ClinVar
- Rnasel (ribonuclease L): ISO from OMIM; ISO from ClinVar PMID:25741868
- Kras (KRAS proto-oncogene, GTPase): ISO from ClinVar PMID:28492532
- Hoxb13 (homeo box B13): ISO from ClinVar PMID:17576681
- Tp53 (tumor protein p53): ISO from ClinVar PMID:12826609
- Braf (B-Raf proto-oncogene, serine/threonine kinase): ISO from ClinVar PMID:15035987
- Vegfa (vascular endothelial growth factor A): ISO from ClinVar
